# TEC

Organism: Homo sapiens
Source: Harmonizome dataset Pathway Commons Protein-Protein Interactions
Set type: interacting protein
Association: protein-protein associations from low-throughput or high-throughput protein-protein interaction data
Measurement: association by data aggregation

tec protein tyrosine kinase. The protein encoded by this gene belongs to the Tec family of non-receptor protein-tyrosine kinases containing a pleckstrin homology domain. Tec family kinases are involved in the intracellular signaling mechanisms of cytokine receptors, lymphocyte surface antigens, heterotrimeric G-protein coupled receptors, and integrin molecules. They are also key players in the regulation of the immune functions. Tec kinase is an integral component of T cell signaling and has a distinct role in T cell activation. This gene may be associated with myelodysplastic syndrome. [provided by RefSeq, Jul 2008] (NCBI Entrez Gene Database, 7006)

Genes (876):
AP1M2 JAK1 FNBP1L PSEN1 VPS37B KLRC2 PRAF2 AIDA CDK7 CSNK2B PIP4K2A UNC93B1 TFRC HSP90AB1 EPOR SPECC1L AP2B1 KLC4 FRYL FCGR3A GNG5 CAMK2B ELMO3 AURKB FGF5
PTPN18 YWHAZ SLC25A13 VPS26A ACOX3 CDK3 SNX3 NEK11 VAMP8 GAREM2 FGF6 TRAT1 GNB3 ITPR1 LMO7 PITPNA MAP3K11 MAPK10 RPS6KA5 VPS35 SYNJ2BP TTN BET1 RIMS1 STX16
FGF10 DOCK6 PLA2G4A GOSR1 GNB2 SCAMP2 VPS51 TMX1 PLEKHA2 KIT PIP5K1C FGF16 CADPS2 VPS29 ANAPC7 FGF4 PRKAG1 RPS6KA1 CTNNB1 PLEKHG3 EGFR RHEB IGF1R PLK1 NSMCE3
RPS6KA2 DGKK RALB SEC23A CD2AP PTPN21 PLEKHA5 USH1C TGFBR1 PTK2 TBK1 LRRFIP1 AURKA EIF3J KLB BRD4 MAPK8 SMC1A SPINDOC ZMYM2 PDS5B LAT2 CD19 GSK3B MVP
SYK YWHAB PPP1CC VAPA TNK2 RAB14 GNGT1 MLLT1 NRG2 NUP50 PIN1 EPO AGER VTA1 HLA-C NRG3 EXOC2 STAMBPL1 GOPC PTK2B ATAD3B ASAP1 PIK3CA RBBP6 FGFR1OP2
PKMYT1 VTI1A GDI2 SNPH BLOC1S5 ERBB4 GOLPH3 RAP2B COPB1 CDK2 BCAP31 FGF8 RAB35 SNX12 GNB4 TP53BP2 NEK9 CPNE3 RAB17 ATR SIK3 SACK1A LAT SHB ATM
FGF18 PRKDC GNG11 USP8 SEC22B COMMD3 SKP1 VPS36 RAB1A PTPRG RAB6A RACK1 PDCD6IP CDK1 PLEKHF2 TAB1 ANP32A PIP5K1B RABEP1 MARK3 MAPKAPK3 PRKCD WDR44 BLK STOML2
GNGT2 RAB2A XPO7 PTPN1 VPS28 FGR KITLG MYCBP TAP2 STX17 COQ8A ANXA7 PIK3C2A IGLC2 CHP1 RAB21 PPP1CB NSF VAC14 PPP2CA DOCK1 BMP2K PRKD2 VASP ARHGAP20
WASL PTPRC ARL2 PSTPIP2 ATP6V0C SWAP70 KIF5B SSB KIF4A ANXA9 NRAS CAMK2D DCTN3 GNG12 ATP6V1B2 YWHAH PDGFRB SEPTIN11 BCR CASK GIT1 MED28 IQGAP1 ITPR3 CSNK1A1L
MYO7B BLOC1S6 PRKCA CD247 USE1 SEC61B ERLIN1 TAP1 KIRREL1 ASPSCR1 PTPRB CSNK1E MARK2 ACTB PLIN3 KL SNX5 VAMP3 TXLNA EXOC4 SH2D5 FGF9 MCM2 AP2A1 SCFD2
LCK MAP2K2 LIMK1 HOOK1 VAV1 ADAM10 RAB11B RMND1 EPHA5 TNFAIP8 ANXA6 GAB1 IGHE XPOT FGF3 EXOC1 SPTBN1 IST1 SNX2 CD3G IGLC1 WDR6 CHMP5 RAB3GAP1 DNM1
ACVR1 ABR FLOT1 ARF1 FGF2 RANBP1 TP53 DIAPH1 MAPK9 EXOC7 KLC1 ANXA11 CSNK1G2 CDK13 CLTC PDPK1 PLK4 SAR1A RSF1 IGF2BP1 SYNJ1 TREM2 RAB5C CDIPT CUX1
SLC25A6 ZW10 MAD2L1 FLNB WEE1 RAB33B VPS4A HGS NISCH PTPRJ STX12 IKBKG SCAMP3 PIK3C2B MELK BCCIP PHB1 PDS5A ATP6V1C1 BRAF CKAP5 IRS4 ANXA2 UBC RHOA
CCND1 AGK RAB5B CDK5 SEL1L CD80 TYK2 PRKCB GIGYF2 NTRK1 DNM3 TSG101 IGLC3 GSK3A URGCP ATP6V1D PKN1 KLRD1 COPG1 CTTN IGKV1-5 ANKRD11 LGR5 PRKCG TLN1
YWHAE GRB2 RAB8A BAZ1B LGMN ADCK1 TJP2 CCNH ANXA3 TXLNG ALPK3 CDK4 STXBP3 ROCK2 SH3PXD2B ARHGAP8 GNAS FGD4 FER VPS18 FGFR4 ATP6V1G1 ARL6IP1 VAMP7 NQO2
FGF19 SGK1 SOS2 ASAP2 BAZ1A SLC30A9 IGKV4-1 FRS2 GNA11 RTN3 COG4 ARL8A EPS8 TAOK1 ABL1 ARAF EHD4 GAREM1 ATP6V1E1 HNRNPU TTYH2 SRC PIP5K1A ATP6V1H DCK
GRIPAP1 SEPTIN14 IRS1 PHKG2 XPO4 AAK1 RPS6KA4 VAV3 FGF17 ELMO2 ZWINT FCGR1A OSBP RAB9A VPS4B STX18 SNAP23 EPHB1 DDR1 GAK FGFR1 SMC2 SLK NLK G3BP1
ATG7 EGF SHC1 EPS15L1 KHDRBS1 IGKC EPHA2 COPE CAD LCP2 SOCS1 ERGIC3 ABL2 ALDOA AFF4 SIGMAR1 ERRFI1 ODR4 DGKQ FGFR3 PDCD4 ARAP1 ACOT11 PRLR CSNK1G1
SMAD2 BTC IQGAP3 RRAS2 ERGIC1 IGHG4 ARHGAP12 IGLC6 HIPK1 B2M RPS6KA6 CNTRL SPEG FYN BCAP29 CBLB TRRAP TM9SF1 WIPF2 MAPK6 SYNE2 IGHG1 ZWILCH CHMP1A STARD5
ATG5 FGF23 MAPK8IP3 TNFRSF14 SNF8 PDHA1 COG3 SFT2D3 FRK PIK3R5 KIF20B PTK6 MAPK15 DCTPP1 RHOT1 WIPF1 PGAM5 TYROBP UCHL3 HTT CANX SH2D2A RACGAP1 PRKAB1 SNX14
TLN2 ACAP2 NUDC WAS FGFR2 ANXA4 FASLG CAB39 CAMK2G INPPL1 EXOC3 HLA-E EIF2D ADRM1 MOSPD2 STX5 EIF2B3 NRBP1 KLRK1 STXBP2 SNX13 CDC42BPA PKN3 CPSF6 RIF1
CCDC50 STAM MET RALA CLK1 SEC61A1 TBKBP1 SIRPA TMED10 LAMP1 VPS16 DYRK1A AP2M1 SNX4 PIK3R6 RAB18 MYO18A GAB2 ASAH1 YES1 RAB13 GAPVD1 COPZ1 AHNAK RANBP17
CBL ARF4 GRAMD1A CD28 STAT3 NCAPG NCKAP1 GFPT1 CD86 ATP5F1B SIK2 TRIM24 NAPG PHB2 RAB7A RINT1 TESK2 STAMBP TJP1 CSK CALR CHD4 GNG2 SEPTIN8 ARL1
PDGFA HCFC1 CDK12 DUSP3 RAPGEF4 WASHC2A EIF2AK1 SACM1L GNB1 ARHGEF10L OSBPL10 CTNND1 HSP90AA1 SMC3 TANK PPP1R9B ACTN4 CEP43 PRKCQ GNAI3 ATP6V1C2 CDC5L HCK LYN STAP1
ERBB3 PIK3R2 ERBB2 MAP4K5 MAPK1 RAB23 RANGAP1 SH3PXD2A RAP1GDS1 LRCH4 STEAP3 RAB10 FAU PIK3R1 CDK9 CFL1 MAPK14 EIF2B4 PRKAB2 STK16 GLYR1 CSNK2A1 ULK3 IRS2 LIMK2
VPS25 VEGFA CHD3 ADK ARHGAP35 ATP5F1A RADIL HACD3 CNPY3 SRRM2 CSNK2A2 PIK3AP1 RAP1A FCGR2A GBF1 HBEGF TOM1 MAP3K2 SEC16A RABAC1 RAB43 MAPRE1 PPP1CA ITK PIK3CB
MAP3K4 PRKAA1 CACYBP FGD6 DST PLEK2 PLEKHA7 PLEKHH1 CSNK1G3 SNX1 HRNR GAA ANXA5 MYH9 CDC42BPB SEC31A PPP5C TNK1 PPP1R7 RABL6 DIDO1 GNG7 CLTA EIF2B5 STX4
FGF22 WIPF3 RAN ARHGEF12 CSNK1A1 ATP6V0D1 CHMP1B EIF2AK4 KLC2 EPHA7 AKT1S1 PDGFRA GNAI1 IKBKE CSRP1 PTPN11 PIP4K2C SGK3 PTP4A1 CSNK1D YWHAQ CDC37 ATP6V1A GNG8 VAV2
IQGAP2 FES IGHG2 FRMPD3 DOCK5 PAK4 PLCG1 RSU1 AHRR STARD10 ZFPL1 EXOC5 PLS1 SEPTIN2 MAP4K2 ADAM28 CENPV ATF2 GNB5 SCAMP1 RPS6KA3 GNA12 MNAT1 GNG4 SCFD1
INSR PDE4A ATP5F1C MAP4K3 RHOT2 SEPTIN10 GOSR2 MAP2K4 PRKAR2A PIK3R3 BMX AZI2 VIPAS39 DYNC1LI2 PTPRO RAB19 EHD1 EIF2B1 HUNK ANXA1 KIFC1 AP3D1 GNAI2 MAPK7 SLC25A33
SOS1 YWHAG DNMBP RAC1 LRP10 STX3 WDR77 JAK2 GOLIM4 TRAPPC3 CAMKK2 RAB5A TPX2 GNG13 PLCG2 IPCEF1 ZFYVE1 GNG10 NRG1 TUBA1B ECSIT LIN7C VAPB TRIM28 UHRF1
MAPK3 RIPK2 CISD2 PLEC SCARB2 DOCK4 ACVR2A RASL11A PKN2 ILKAP SLC25A5 EPS8L3 TRAPPC4 PPP4R3A HSPA1B EIF2B2 DCTN2 EPHB4 IGHG3 PLA2G4B DYNC1H1 EXOC6 ANAPC5 CDC42 CNN2
MYOF DYNC1I2 EPHB2 PTPN12 RABL3 ITPR2 KDR GNG3 SDF4 PTPRK SEPTIN7 PPM1B STAG1 USP9X COPB2 EPS8L2 C2CD5 SNX18 STAT1 DOK2 MARK4 BRD3 PIK3CG ACVR2B NRG4
KIF2A MARK1 FGF1 SLAIN2 VPS33B TAGLN2 WASF2 KIF1A MAP2K3 CPNE1 NIBAN2 RBX1 PIK3CD DNM2 AXL ERLIN2 TNIK VPS33A FGF20 CAMK2A GRAP2 BMPR1A GPRC5A EXOC8 BTK
EPB41L2 FGF7 PDCD6 PDGFB SEPTIN9 SCP2 TBC1D4 DOK1 MTOR EREG CHMP2A ACVR1B SMAD4 AP1G1 ARCN1 LSM14A BIN1 IL3RA TMEM94 PPM1A SMC4 TAOK3 NCK2 MAP3K3 EPHB3
PITPNB

Link: http://www.ncbi.nlm.nih.gov/gene/7006
